GO term: canonical glycolysis
Species: Xenopus tropicalis
Database: Gene Ontology annotations
Description: The glycolytic process that begins with the conversion of glucose to glucose-6-phosphate by glucokinase activity. Glycolytic processes are the chemical reactions and pathways resulting in the breakdown of a carbohydrate into pyruvate, with the concomitant production of a small amount of ATP.
Identifier: GO:0061621
Parent terms: is a glucose catabolic process; is a glycolytic process through glucose-6-phosphate
Aspect: biological process
Evidence codes: IBA biological aspect of ancestor

Genes annotated directly: involved in, IBA (4):
pfkm, pgam2, pgam1, pfkp
